# xenobiotic detoxification by transmembrane export across the plasma membrane

Organism: Xenopus laevis
Source: Gene Ontology annotations
Aspect: biological process
Evidence codes: IEA electronic annotation

A process that reduces or removes the toxicity of a xenobiotic by exporting it outside the cell.

Genes annotated directly (2):
- slc47a1.L (solute carrier family 47 (multidrug and toxin extrusion), member 1 L homeolog): acts upstream of or within, IEA
- slc47a2.S (solute carrier family 47 (multidrug and toxin extrusion), member 2 S homeolog): acts upstream of or within, IEA

Identifier: GO:1990961
Parent terms: is a xenobiotic export from cell; is a export across plasma membrane; part of detoxification
